# intestinal hypomagnesemia 1

Organism: Xenopus tropicalis
Source: Alliance of Genome Resources disease annotations
Evidence codes: IEA electronic annotation

A hypomagnesemia characterized by very low serum magnesium levels due to defects in intestinal absorption and kidney excretion and secondary hypocalcemia that has material basis in homozygous or compound heterozygous mutations in the TRPM6 gene on chromosome 9q21.

Associated genes (1):
- trpm6 (transient receptor potential cation channel, subfamily M, member 6): implicated via orthology, IEA based on TRPM6 (Hsa)

Identifier: DOID:0060883
Synonyms: HOMG1; HSH; hypomagnesemia caused by selective magnesium malabsorption; hypomagnesemia intestinal type 1; hypomagnesemia with secondary hypocalcemia; hypomagnesemic tetany
Parent terms: is a primary hypomagnesemia; is a Hypocalcemia
